Organism: Mus musculus
Source: MSigDB 2026.2.Mm, Mammalian Phenotype Ontology

Members (5):
Gmnc Kif19a Tubb4b Foxj1 Mcidas

Gene set: MP_ABNORMAL_OVIDUCT_EPITHELIUM_MOTILE_CILIUM_MORPHOLOGY
any structural anomaly of the multiple epithelial tiny, motile hair-like projections, which have a variable arrangement of axonemal microtubules, contains molecular motors, and beat with a characteristic whip-like pattern that promote transport of fluids and other cells across the epithelium of the oviduct
Exact source: MP:0011644
